PMC7014025-mmc6.xls-Sheet2-UP In ORG
Homo sapiens, Enrichr library Rummagene signatures

Study: PMC7014025
Set type: gene sets mined from supplementary tables of open-access papers
Resource: https://rummagene.com/

Labelled up (235):
ABHD6, ACBD5, ACSBG1, ADGRG6, ADORA2B, ALAD, ALKBH3, APBB2, ARHGAP18, ARHGDIA, ARHGEF26, ARRB1, ATF7, ATP11C, ATP1B2, ATP6V0C, BACE1, BCLAF3, BIRC8, BOLA3, C1QTNF3, CACNB1, CACYBP, CALM1, CARHSP1,
CASQ1, CCNYL1, CCNYL2, CCNYL3, CD81, CD82, CDC42EP4, CDC50A, CORO2B, COX18, CST3, CTDSPL2, CYP4V2, CYP51A1, DAB1, DARS2, DCAKD, DDR1, DDX24, DNAAF9, DNAJC21, DPY19L1, DPYSL5, DSCC1, DUSP6,
ECHDC2, EFNA5, EFNB1, EMC8, EMX1, EMX2, ENOPH1, ERLIN2, EXO5, F3, F8A1, F8A2, F8A3, FABP5, FABP5P3, FABP7, FAM107A, FAM177A1, FAM222B, FASN, FAT3, FBN2, FBXW11, FCF1, FKTN,
FPGT, FRMD3, FUBP3, GABRB1, GALNT16, GATC, GBF1, GCSH, GNG5, GNG5B, GPC6, GPLD1, GPM6B, GRIA2, GRIPAP1, GSTM1, GSTM5, HEBP1, HMGCS1, HNMT, HOPX, HS6ST1, HSDL1, HTRA1, IRGQ,
ISOC1, ITGB5, KIAA1549L, KIF13B, LGALS3, LMO1, LPL, LRRC20, LRRTM4, LYN, MACIR, MAPT, MARCKS, MCC, MED11, MED18, MFGE8, MGLL, MGST3, MLC1, MOB3B, MORF4L1, MOXD1, MTG2, NDUFAF7,
NDUFB6, NGLY1, NHERF1, NIPA2, NKAIN4, NLGN3, NRCAM, NT5DC3, NTNG1, OGG1, OLFM2, OPHN1, PAQR8, PCDH11X, PCDH11Y, PDCD11, PEA15, PEG10, PEMT, PEX13, PGM2L1, PI4KB, PLEKHJ1, PLOD1, POLH,
PPP1CB, PPP2R2B, PREX1, PRKAB2, PRKCA, PRKDC, PTCH1, PTN, PTPRZ1, PVR, RAB3GAP1, RAB3GAP2, RAD1, RBSN, RFT1, RHOBTB2, RHOJ, RIMS1, RNASE4, RNF213, RNF220, ROBO1, RTCA, RTF1, RTN1,
RUSC1, SCARA3, SCFD1, SCN7A, SDC3, SDHC, SELENOW, SEMA5A, SKAP2, SLC12A2, SLC15A2, SLC18B1, SLC1A2, SLC1A3, SLC25A29, SLC38A3, SLC60A1, SLCO1C1, SLITRK2, SMARCA1, SMIM12, SMUG1, SPARCL1, SPG11, SPRY1,
SSR3, ST8SIA2, STIL, STOM, TBC1D13, TBC1D20, THOC7, TMBIM1, TMEM132B, TMEM192, TMEM223, TMSB10, TMSB4X, TNC, TOM1, TRAPPC12, TRIB2, TRIP13, TRMT10B, TSEN34, TTC9, TUBA1A, TUBB2A, TUBB2B, UMPS,
VHL, WDFY3, WDR5B, WHR1, XIAP, YWHAE, ZBTB24, ZBTB3, ZMAT3, ZNF384
